Organism: Homo sapiens
Source: miEAA, GO Annotations indirect mature

microRNAs (180):
hsa-miR-548av-3p, hsa-miR-4719, hsa-miR-496, hsa-miR-4299, hsa-miR-4723-3p, hsa-miR-625-5p, hsa-miR-485-3p, hsa-miR-139-5p, hsa-miR-7109-5p, hsa-miR-146a-3p, hsa-miR-4448, hsa-miR-940, hsa-miR-543, hsa-miR-4804-3p, hsa-miR-548ay-3p, hsa-miR-1275, hsa-miR-1976, hsa-miR-4653-5p, hsa-miR-3188, hsa-miR-218-5p, hsa-miR-4725-3p, hsa-miR-301a-5p, hsa-miR-548c-3p, hsa-miR-510-3p, hsa-miR-3183,
hsa-miR-5010-5p, hsa-miR-545-5p, hsa-miR-144-3p, hsa-miR-539-3p, hsa-miR-4720-3p, hsa-miR-200b-3p, hsa-miR-582-5p, hsa-miR-1304-3p, hsa-miR-6873-3p, hsa-miR-99b-5p, hsa-miR-3658, hsa-miR-374c-5p, hsa-miR-3160-3p, hsa-miR-6751-5p, hsa-miR-522-3p, hsa-miR-513a-3p, hsa-miR-6511a-5p, hsa-miR-373-3p, hsa-miR-4303, hsa-miR-4729, hsa-miR-599, hsa-miR-5195-5p, hsa-miR-6865-3p, hsa-miR-889-3p, hsa-miR-4728-3p,
hsa-miR-7110-3p, hsa-miR-449c-5p, hsa-miR-5196-5p, hsa-miR-6892-3p, hsa-miR-138-5p, hsa-miR-6842-5p, hsa-miR-3921, hsa-miR-155-5p, hsa-miR-6870-5p, hsa-miR-133a-5p, hsa-miR-3912-3p, hsa-miR-6818-3p, hsa-miR-450a-1-3p, hsa-miR-671-5p, hsa-miR-582-3p, hsa-miR-6766-5p, hsa-miR-137-3p, hsa-miR-655-3p, hsa-miR-5087, hsa-miR-513c-3p, hsa-miR-3619-3p, hsa-miR-6887-5p, hsa-miR-193a-5p, hsa-miR-548t-3p, hsa-miR-328-5p,
hsa-miR-744-5p, hsa-miR-1324, hsa-miR-27a-3p, hsa-miR-6893-3p, hsa-miR-6817-3p, hsa-miR-6782-5p, hsa-miR-3150a-5p, hsa-miR-7111-5p, hsa-miR-4487, hsa-miR-3681-3p, hsa-miR-4723-5p, hsa-miR-942-5p, hsa-miR-199a-3p, hsa-miR-106b-5p, hsa-miR-128-3p, hsa-miR-4747-5p, hsa-miR-591, hsa-miR-5698, hsa-miR-125a-5p, hsa-miR-3202, hsa-miR-30d-5p, hsa-miR-3166, hsa-miR-6795-5p, hsa-miR-6756-5p, hsa-miR-4268,
hsa-miR-6751-3p, hsa-miR-3143, hsa-miR-100-5p, hsa-miR-421, hsa-miR-593-3p, hsa-miR-215-5p, hsa-miR-4423-3p, hsa-miR-6808-5p, hsa-miR-4684-5p, hsa-miR-6895-3p, hsa-miR-513a-5p, hsa-miR-589-3p, hsa-miR-6769b-3p, hsa-miR-16-5p, hsa-miR-196b-5p, hsa-miR-3150b-5p, hsa-miR-4525, hsa-miR-7110-5p, hsa-miR-34b-5p, hsa-miR-548ap-3p, hsa-miR-6507-5p, hsa-miR-6772-3p, hsa-miR-4773, hsa-miR-4472, hsa-miR-4709-5p,
hsa-miR-548at-3p, hsa-miR-21-5p, hsa-miR-4635, hsa-miR-9-5p, hsa-miR-3675-3p, hsa-miR-548aa, hsa-miR-2682-5p, hsa-miR-216a-3p, hsa-miR-6801-5p, hsa-miR-27b-3p, hsa-miR-4447, hsa-miR-1910-3p, hsa-miR-3606-3p, hsa-miR-410-3p, hsa-miR-6885-5p, hsa-miR-4665-5p, hsa-miR-4271, hsa-miR-224-3p, hsa-miR-483-3p, hsa-miR-4651, hsa-miR-8084, hsa-miR-192-5p, hsa-miR-8062, hsa-miR-4764-5p, hsa-miR-6893-5p,
hsa-miR-548g-3p, hsa-miR-101-3p, hsa-miR-6752-5p, hsa-miR-224-5p, hsa-miR-30b-5p, hsa-miR-4694-3p, hsa-miR-1199-5p, hsa-miR-181b-5p, hsa-miR-99a-5p, hsa-miR-520c-3p, hsa-miR-5692a, hsa-miR-4738-3p, hsa-miR-608, hsa-miR-497-5p, hsa-miR-6780b-5p, hsa-miR-431-5p, hsa-miR-301b-5p, hsa-miR-3690, hsa-miR-6131, hsa-miR-1178-5p, hsa-let-7c-5p, hsa-miR-145-5p, hsa-miR-143-3p, hsa-miR-558, hsa-miR-92a-2-5p,
hsa-miR-4776-5p, hsa-miR-1-3p, hsa-miR-370-3p, hsa-miR-6803-5p, hsa-miR-4254

microRNA set: positive regulation of wound healing, spreading of epidermal cells (GO:1903691)
